GO term: histone H3K36 trimethyltransferase activity
Species: Saccharomyces cerevisiae S288C
Database: Gene Ontology annotations
Description: Catalysis of the reaction: L-lysyl36-[histone H3] + 3 S-adenosyl-L-methionine = 3 H+ + N6,N6,N6-trimethyl-L-lysyl36-[histone H3] + 3 S-adenosyl-L-homocysteine. This reaction is the successive addition of three methyl groups to the lysine residue at position 36 of histone H3, producing histone H3K36me3.
Identifier: GO:0140955
Synonyms: histone H3K36 mono/di/trimethylase activity; histone H3K36 trimethylase activity; histone lysine N-trimethyltransferase activity (H3-K36 specific)
Parent terms: is a histone H3K36 methyltransferase activity
Aspect: molecular function
Evidence codes: IEA electronic annotation

Genes annotated directly (1):
- SET2 (histone methyltransferase SET2): enables, IEA
